Organism: Homo sapiens
Source: Probes & Drugs

Targets (4):
- RPOA: inhibitor; drug target
- RPOB: inhibitor; drug target
- RPOC: inhibitor; drug target
- RPOZ: inhibitor; drug target

Compound: rifaquizinone
